# germ

Organism: Homo sapiens
Source: Harmonizome dataset TISSUES Text-mining Tissue Protein Expression Evidence Scores
Set type: tissue
Association: protein-tissue associations from automated text-mining of biomedical literature
Measurement: association by text-mining

A small mass of living substance capable of developing into an organism or one of its parts. (BRENDA Tissue and Enzyme Source Ontology, BTO_0000514)

Genes (741):
NANOG, MUC5B, POU5F1, BMP4, GATA6, DAZL, MUC16, CDX2, PRDM14, PIWIL1, KLF4, POU5F1B, DDX4, OTX2, STRA8, FGF4, SOX2, FUT4, MUC4, MUC1, GATA4, KRT7, KRT20, CFTR, ESR1,
EOMES, BMP8B, CDH1, DPPA3, MUC2, MUC6, TP53, FGF5, SHH, FOXH1, ALPP, MUC7, FIGLA, ALPG, ALPL, SOX17, TGFB1, INHA, FGF8, SMAD2, PCNA, TFF2, CHRD, ELF5, SOX3,
MRPL27, FAM3B, WNT3A, NODAL, SLAIN1, PRDM1, GAST, FGF1, PGR, TRO, FGF2, FN1, DNMT3B, LEFTY2, ESRRB, FOXA2, DNMT3L, MNX1, NOG, AQP12B, TFCP2L1, ACP3, DEFB113, FSHR, WNT3,
EED, AR, DNMT3A, LDHC, OTX1, PRTG, SLC26A9, LEFTY1, ZP2, CD79A, SALL4, DTX4, FST, CDH2, STAT3, TOP3B, MAGEB16, SCML2, SYCP3, PIWIL2, KRT12, ESR2, SMAD4, DNAH8, WT1,
BNC2, C19orf33, PCSK6, IGF2R, KLF2, MUC17, HSD3B1, ZFR, AQP3, IFITM3, IVL, VWC2, NANOS3, GDF9, EGFR, GLB1, AMH, PAX6, KRT15, L1TD1, OSR1, AQP5, ZP4, LACRT, DAB2,
CDX4, TFF3, GNRH1, DNTT, H1-8, ZSCAN4, ESYT3, PTGS2, WNT7B, SOX1, DNMT1, ATG101, MYOD1, HSD17B1P1, NR0B1, LYZ, LAMC1, NFKBIZ, ZP1, KRT8, TJP1, C6orf15, TCF7L1, KITLG, PLD6,
FGFR2, LAMB2, KRT79, H3-7, TROAP, FTL, DEFB4A, H3-3A, H3-3B, MMP2, CLEC2A, DICER1, SETDB1, PROM1, FTH1, GMNN, NES, TBX3, MMP9, SOHLH1, DDX19B, CAMP, ARFRP1, PSMB9, DEFB1,
MBD3L1, TUBA3D, KRT18, TBX6, PUM2, POFUT2, PRICKLE1, CD68, NOTCH1, NID1, PITX2, OOSP1, FURIN, LAMA5, DAZ1, LRIG1, HSD11B2, UPK3A, TUBA3C, KRT5, HASPIN, WNT1, CAPZA3, SMAD5, KRT14,
FNIP2, BAG5, MBD3L2, GTF2H2, MECOM, DAZ2, SIN3A, TFF1, TET1, SLC26A3, PRKAR2A, KLF10, CNOT1, ALB, SCMH1, INS, NDUFA8, ANO6, DEFA6, TNC, RBPJL, IGF1, IFI30, HESX1, OCLN,
WBP2NL, AFP, COPS3, TTF1, CSN1S1, VPS52, ACSL5, LAMA1, AQP7, NCAM1, CMPK2, OVCA2, GLS, PCSK5, ECSIT, YBX2, TLR3, KIF16B, TSPY1, ERAS, LHX1, INHBA, CRYBB3, CITED2, EDC4,
FABP1, ASF1B, SPINT2, ST14, GBGT1, FGF3, KRT3, CA2, CASP3, SETD1B, ACVR1B, TDRD5, LAP3, UPK1B, BMPR1A, SOX9, CD4, IL1B, SPZ1, GJA1, DSPP, SOD2, ADD3, HS3ST5, FNIP1,
ZNF253, GUSB, BPIFA1, KDM7A, NLRP14, LTF, COL4A1, ACTG1, KLF5, NUP133, RETSAT, IGHV1-2, LGR5, GLS2, MED28, SDHD, BMP2, SHBG, EZH2, CD44, IGF2, EPCAM, ZAR1, DMRT1, DDX42,
SFTPA2, AQP11, RTP4, PRSS8, TMLHE, CHGA, IGFBP1, IGFBP5, ACTB, GDF3, FGFR1, GLI1, DIDO1, ATP4A, MEIG1, ABCG2, LIFR, TRIM28, TSPY10, PLET1, TSPY3, MUC13, EVI5, ANAPC10, SPINT1,
PDGFRA, SRY, FMN1, GBX2, TCF4, CRIPTO, ACVR1, AFDN, SMARCD1, HLA-F, HCG4P11, FOXRED1, FLG, CLDN8, ITGA6, CLCA1, SMO, PTGS1, DEFB104B, MARS2, ZP3, DKK1, ERBB3, VIP, KRTDAP,
TF, NGLY1, ERBB2, CTNNB1, UTF1, BAX, CDKN2A, TSPO, NOBOX, SCGB1A1, ZBTB16, CAT, NKX2-1, TMEM259, GALNT6, WDR20, SFMBT2, RXRB, SERPINB11, BRCA1, TFAP2C, GCG, BRI3, SPRR1B, SPP1,
COL7A1, CCND1, FGF9, BMI1, AQP8, HRH2, SLC9A3, NRAS, CLCA4, PCDH18, MIB1, TAF7L, WNT10A, ICAM1, ITGA2, PTEN, B3GAT1, NR5A1, BARX1, TNF, KRT13, CDKN1A, SPO11, CTCF, ANKRD17,
APCDD1, PTGER4, GINS4, SST, LGALS3, AKT1, KRT4, KMT5B, BCL2, KRAS, IGHV3-9, HOXA1, CLCA2, PTCH1, MMP7, TERT, LGR4, TAC1, MED15, CBX1, LYAR, ASTL, GNAT3, TAF7, WNT7A,
FOXD3, CCL20, ENO2, ETS2, P2RY2, CELA3A, XRN2, TNFRSF4, THAP11, ANKK1, BPTF, DKK2, STAG3, CTBP1, DAG1, SPATA7, XRN1, GFAP, KMT2B, KIF1C, LCN1, NR6A1, DHRS3, HORMAD1, RASGRF1,
CUBN, TNFSF10, CDY1, CLEC2B, KDM1B, AZIN1, TGFB3, IGSF5, NTF3, TLR2, GDF11, TGFBR2, PRMT5, CBX5, PIGB, CTBP2, ZFP36, JAG1, IPO5, POU3F1, ODC1, NDUFV1, LEAP2, SCNN1A, WLS,
MMP1, KMT5C, ERBB4, RIGI, EARS2, MESD, HAND1, HRAS, ALDH9A1, TRIM33, MEOX2, ZNF521, CLDN11, TAB1, MSX1, CYP26A1, FZD7, CALB2, DPP4, FOXJ1, ATP12A, PAX2, SFTPA1, RNASEH2A, NRARP,
SIRT5, CRP, DND1, IL1A, PGC, MUC19, PGK1, IHH, CRB2, SIRT7, OCM2, HSD17B3, RLIM, FASLG, SEMA6B, DUX4L8, LEF1, TGIF1, OCM, MKI67, GATA5, ASCL2, AQP4, DLK1, PGM1,
CLU, MUC20, H2BC18, H2BC26, CA3, H2BC9, H2BC5, GNLY, PEG3, CUL4B, RMDN3, TLR6, CYP26B1, SCARA5, SIRT4, ACTC1, ARID3A, MON2, KCNQ1, H2BC1, BNC1, HAVCR2, METRN, CD34, CCL4,
SDHC, NPM2, HLA-G, SALL2, FBRS, TIMP1, MSH5, ZEB2, TWNK, CRABP1, RYBP, H2BC7, H2BC4, IFT122, BTG4, RPL13A, NAP1L2, LOXL3, HAND2, ITGB1, GHRL, AQP12A, ELANE, ARHGEF1, OTUB1,
TLR5, PTPN13, TGIF2, DPH1, ADAMTS20, KDM5B, CLSPN, HAMP, NGDN, CEACAM6, SOX15, MGAM, INSL3, NECTIN1, HSD17B2, LTB, SOHLH2, MYF5, EPYC, MUC12, PLG, FCGBP, WNT2B, FOXJ2, AK3,
SNAI2, TET2, HOXB1, BYSL, CER1, CHURC1, EGOT, HOXD8, CHD3, HOXB7, CDC45, ABR, RANGAP1, QRSL1, NR5A2, ROCK2, GJB5, E2F6, POMT2, LAMB1, CCR4, BHLHA15, FERMT2, TENM1, WNT9A,
DTX1, TBX5, HOXB6, PAX3, AMOT, POMT1, CBX3, INHBB, ZIC3, PAK4, PCGF2, TRIM47, PORCN, FZD5, CUL4A, TLN1, FZD8, SBDS, TBX20, TBX4, EPHB3, FZD10, INA, WWTR1, AKAP17A,
DES, TJP3, CITED1, ICAM5, SHC4, PINK1, HMX2, CDT1, CYTH1, DOCK1, CNBP, HDAC9, CXCR4, FGF17, SMAD9, POU3F2, BIK, SFRP5, DVL2, PIK3C3, GSK3B, CHD1, PRR4, SLC6A14, LDHB,
THBS1, SDC1, RSAD2, PRG2, WNK3, FBXO5, PAEP, GALNT1, PIGG, IL11RA, CXCL10, SLC4A9, RBP1, CLDN7, IFI44, CLDN1, CLDN14, SPRR1A, KRTAP11-1, ADM, CXCL8, NOS3, FTSJ1, SLC16A1, MATN2,
CMA1, FOSL1, COL18A1, MUC3A, CTSE, CLEC3B, DSP, CXCL11, CTSG, HTN1, BIRC5, TEN1, KRT19, MFGE8, GRP, NANOS2, ITGA3, RAD17, MUC15, HGFAC, SCNN1G, KLK1, SLC39A6, BCOR, GSTZ1,
TLR4, SAFB, EREG, VANGL2, ANO1, SOX10, CLDN5, KLHL2, MDK, GRIP1, SLC12A1, PHYH, ARPP21, DNPH1, MIR203A, S100G
